Gene list: GOBP_CELLULAR_RESPONSE_TO_INTERLEUKIN_12
Species: Mus musculus
Database: MSigDB 2026.2.Mm, GO biological process
Description: cellular response to interleukin-12
Exact source: GO:0071349

Members (11):
- Plcb1 (phospholipase C, beta 1)
- Il12rb1 (interleukin 12 receptor, beta 1)
- Sirpa (signal-regulatory protein alpha)
- Tyk2 (tyrosine kinase 2)
- Stat4 (signal transducer and activator of transcription 4)
- Jak2 (Janus kinase 2)
- Il12rb2 (interleukin 12 receptor, beta 2)
- Il12a (interleukin 12a)
- Ifng (interferon gamma)
- Cd47 (CD47 antigen (Rh-related antigen, integrin-associated signal transducer))
- Il12b (interleukin 12b)
